Organism: Mus musculus
Source: miEAA, GO Annotations indirect mature

microRNAs (26):
- mmu-miR-139-5p
- mmu-miR-17-5p
- mmu-miR-1929-5p
- mmu-miR-206-3p
- mmu-miR-24-3p
- mmu-miR-298-5p
- mmu-miR-3082-5p
- mmu-miR-3105-5p
- mmu-miR-34b-5p
- mmu-miR-362-5p
- mmu-miR-466d-5p
- mmu-miR-466h-5p
- mmu-miR-466i-5p
- mmu-miR-466j
- mmu-miR-466k
- mmu-miR-466l-5p
- mmu-miR-466m-5p
- mmu-miR-466n-5p
- mmu-miR-5135
- mmu-miR-541-5p
- mmu-miR-669m-5p
- mmu-miR-692
- mmu-miR-694
- mmu-miR-709
- mmu-miR-764-5p
- mmu-miR-9-5p

microRNA set: fatty acid elongation (GO:0030497)
